Joint effusions
Homo sapiens, Enrichr library PheWeb 2019

Set type: genes mapped to variants associated with a trait
Resource: http://pheweb.sph.umich.edu/

Genes (20):
FOXK1, POU3F2, ADRB1, ADARB2, INTS15, LBH, CHRM3, TSPAN13, PLXNA2, PSMD7, GRID2IP, TMEM179, MEIS1, IZUMO3, MCHR2, ZFHX3, TACC2, LRMDA, ZDHHC4, GRIA3
